Polynucleotide 5'-hydroxyl-kinases (PNHK)
Drosophila melanogaster, FlyBase gene groups

Identifier: FBgg0001356
Parent terms: subgroup of Nucleobase-containing compound kinases (NUBCK)

Members (3):
- cbc (crowded by cid)
- CG8414 (uncharacterized protein)
- PNKP (Polynucleotide kinase 3'-phosphatase)
